# GOBP_REGULATION_OF_RETINOIC_ACID_RECEPTOR_SIGNALING_PATHWAY

Organism: Homo sapiens
Source: MSigDB 2026.2.Hs, GO biological process

regulation of retinoic acid receptor signaling pathway

Members (15):
AKR1C3, ASXL1, CALR, CNOT1, CTBP2, CYP26A1, CYP26B1, CYP26C1, DHRS3, EZH2, KLF2, NR2C1, PRAME, SNW1, TRIM16

Exact source: GO:0048385
